Organism: Mus musculus
Source: miEAA, miRPathDB GO Biological process mature

microRNAs (4):
mmu-miR-5110, mmu-miR-5124a, mmu-miR-540-5p, mmu-miR-764-3p

microRNA set: spermidine metabolic process
